# ZNF740 (zinc finger protein 740)

Organism: Homo sapiens
Source: ChEA3, GTEx co-expression library
Content: the 300 genes whose expression follows the factor's most closely across GTEx samples

Co-expressed genes (300):
ANKRD49, MAML1, CTDSP2, TRMT10B, KHNYN, JADE2, MED23, RAD51-AS1, ZKSCAN8, ZNF224, ZNF182, ZNF33A, SETD1B, ZNF862, ZNF384, ZNF337, ZNF37BP, TRIM65, WDR11, ZNF45, ZNF500, SPIN3, RXRB, ZNF655, ZNF783,
TNRC18, ZNF354C, ZNF37A, PRPF38B, ZNF12, ING3, ZNF14, UNKL, CREBZF, ITFG2, VMAC, RPL32P3, MED22, ANKRA2, SLC35E2A, DBR1, ZNF785, MECP2, ZBTB40, VPS11, CTC1, PRP4K, LTO1, ZNF75D, ZNF175,
PATZ1, SF3B1, ZNF585B, TAF1, TRIM52, CMC2, ZNF3, GHDC, MCM3AP-AS1, SMAD4, ELOC, CDK13, ZNF142, SMARCD1, THUMPD1, ZNF317, MTERF4, KMT5B, DFFB, SRCAP, FBXW2, TIA1, KMT2A, COX7A2, CCNL2,
POMP, ZNF780A, SMARCC2, TGFBRAP1, CLK2, ZC3H4, ANAPC11, MICOS13, MFSD8, ZNF816, PIGG, ZNF665, NSMCE4A, TGOLN2, NSD3, ZSCAN12, ZFYVE26, TNRC6A, ELOB, TXNL4A, ANKS6, BCLAF3, PUM2, BOD1L1, DIDO1,
ZNF316, ZNF7, ZNF225, UBTF, DDX39B, ZNF354B, EZH1, LINC01089, PSMB7, MTX2, NDUFA13, ZNF333, UHRF2, CD2BP2, KLF13, ZNF397, ATAD1, UBE2D2, BTBD7, MRPL51, ZNF791, TMEM147-AS1, ING4, HNRNPA1L2, BCL9,
ZNF169, PARP16, KIAA1614, CFAP20, CRYGS, ARPC5L, BICRAL, USP3, MUTYH, AURKAIP1, CREBBP, PAXIP1-AS2, ZNF589, GOSR1, DPCD, ZNF737, FAM174A, DUSP12, SRSF11, GTF2IRD2B, THOC2, KMT2D, ZSCAN25, MPC2, WBP1,
CREM, FAM177A1, EPC1, MRPL47, GLRX2, GPN2, ZNF235, SARM1, UQCC2, ATP6V1F, DGCR6L, ZKSCAN3, CTDSP1, PACRG, TPCN2, ZNF845, SON, ZNF282, ZNF439, RIPK1, RAD54L2, MRI1, TRIM4, TRNAU1AP, FNBP4,
SPEN, ZNF776, KIN, CCDC142, ZNF263, PFDN2, LSM4, NONO, RBM39, SLC37A3, GTF2IRD2, CYB561D1, UBP1, RBAK, ETAA1, CTPS2, ZNF699, MRPS15, MRNIP, NDUFB6, NTMT1, HNRNPUL2, ZNF347, ING5, ZNF763,
ZNF701, UBE2N, GTF2A2, IPO8, C10orf67, OGT, RPRD2, CTBP2, ZNF286B, EXO5, SRRM2, COMMD1, DENND6A, ZNF112, ANTXR2, ATF6B, ZNF549, ABCC10, ATP5MF, ZNF662, ZNF696, SLC35E2B, ZNF491, SIX5, PNISR,
TMEM80, WASF2, PRRC2B, TUBGCP6, ZNF468, ANKRD52, KDM3B, PPP1R7, HAUS3, ZNF580, RSBN1L, JADE1, PLAAT1, ZNF446, ZNF600, SNRNP70, ZNF33B, ZNF32-AS1, GATAD1, EIF2B1, KHDRBS3, PURB, HCN4, PSMA3-AS1, NDUFAF3,
NUMA1, LINC01772, USP2, PLXNB2, ZNF417, PTPN18, ZNF75A, ZBED5, DNAJA4, SH3RF2, PAN3, ZNF335, XPC, JRK, GIGYF1, ATN1, NSMAF, MORN2, CLUHP3, PAXIP1-DT, NEIL1, ZNF558, MON2, PTRHD1, TTC28-AS1,
CNNM3, PKN2, CYCS, MCM3AP, TTC31, PPWD1, DDX17, MARF1, CAPN10-DT, ETFRF1, SLC25A6, NEK10, GHITM, WDR81, POM121, RANGAP1, NAA38, UBE2I, ZNF180, ZNF767P, NSD1, UBL5, MTX3, RNPC3, PAQR9
